Organism: Homo sapiens
Source: Rat Genome Database disease ontology annotations
Evidence codes: IAGP association of genotype and phenotype

Genes annotated directly (1):
- DNHD1 (dynein heavy chain domain 1): IAGP from ClinVar; IAGP from OMIM; IAGP from ClinVar PMID:16199547; 2 more

Disease: spermatogenic failure 65
A spermatogenic failure characterized by male infertility due to asthenoteratozoospermia with severely reduced or absent progressive sperm motillity and multiple morphologic abnormalities of the flagella that has material basis in homozygous or compound heterozygous mutation in the DHND1 gene on chromosome 11p15.4.
Identifier: DOID:0112354
Synonyms: DNHD1-RELATED CONDITION; SPGF65
Parent terms: is a autosomal recessive disease; is a spermatogenic failure
